Gene list: positive regulation of phagocytosis
Species: Homo sapiens
Database: Harmonizome dataset GO Biological Process Annotations 2025
Description: Any process that activates or increases the frequency, rate or extent of phagocytosis. (Gene Ontology, GO_0050766)
Link: http://amigo.geneontology.org/amigo/term/GO:0050766
Set type: biological process
Association: gene-biological process associations from curated gene annotations
Measurement: association by literature curation

Genes (65):
ABCA7, AHSG, ANO6, APOA1, APOA2, APPL2, ARAP1, AZU1, C3, C4A, C4B, CALR, CAMK1D, CCL2, CD300LF, CD47, CFP, CLEC7A, COLEC10, COLEC11, CYBA, DOCK2, F2RL1, FCER1G, FCGR1A,
FCGR2A, FCGR2B, FCGR2C, FCN1, FCN2, FCN3, FPR2, GAS6, GATA2, HNRNPC, IFNG, IL15, IL15RA, IL2RB, IL2RG, LMAN2, LYAR, MBL2, MERTK, MYO18A, NCKAP1L, PLA2G5, PLCG2, PRKCA, PTPRC,
PTPRJ, PYCARD, RAB27A, RAB31, SFTPD, SIRPA, SIRPB1, SIRPG, SLC11A1, SPACA3, STAP1, STAT3, TREM2, TUB, TULP1
